Organism: Homo sapiens
Source: Rat Genome Database disease ontology annotations (part 2 of 2)
Evidence codes: EXP inferred from experiment; HEP high-throughput expression pattern; IAGP association of genotype and phenotype; IDA direct assay; IEP expression pattern; IMP mutant phenotype; ISO sequence orthology

Genes annotated directly, continued:
- MIR155: IEP PMID:30653586
- MFAP5: IAGP from ClinVar PMID:25741868
- POLE (DNA polymerase epsilon, catalytic subunit): IAGP from ClinVar; IAGP from ClinVar PMID:25741868
- IL6: EXP from CTD PMID:17621267; IEP PMID:15011822; IEP PMID:28925763
- TBC1D4: IAGP from ClinVar PMID:25741868
- EPOR: ISO PMID:23052842
- SHANK3: IAGP from ClinVar PMID:25741868
- C3: IAGP from ClinVar; IAGP from ClinVar PMID:25741868
- ZFHX3: IAGP from ClinVar PMID:25741868
- ATP13A4: IAGP from ClinVar PMID:25741868
- VEGFA: IAGP from ClinVar PMID:18550579
- CEP164: IAGP from ClinVar PMID:25741868
- DNAJC13: IAGP from ClinVar; IAGP from ClinVar PMID:25741868
- WDHD1: ameliorates, IMP PMID:30314946
- TRAPPC9: IAGP from ClinVar PMID:25741868
- MUC5AC: IEP PMID:11680592 | disease progression, IEP PMID:14508831

Genes annotated directly: IAGP from ClinVar (2057):
A1CF, AADAT, AAK1, AARS2, ABCA13, ABCA3, ABCA4, ABCA8, ABCB4, ABCC4, ABCD2, ABCD4, ABHD12, ABL1, ABLIM1, ABO, ACAD10, ACAT1, ACER3, ACO1, ACOT12, ACOT8, ACOX1, ACP4, ACSL1,
ACSL3, ACSM5, ACTN1, ACTR10, ACTR2, ACTR3B, ACTR8, ACVR2A, ADAM10, ADAM12, ADAMTS12, ADAMTS17, ADAMTS8, ADAMTSL3, ADAP1, ADARB1, ADCY10, ADGRD1, ADGRE5, ADGRG2, ADGRG6, ADGRL2, ADGRL4, ADGRV1, ADIPOR1,
ADORA1, ADPRH, ADSS2, AEBP1, AFAP1L1, AFAP1L2, AFG2A, AGBL3, AGMO, AGO2, AGPAT5, AGPS, AGXT2, AHI1, AK8, AKIP1, AKNA, AKR1A1, AKR1B10, AKR1C1, AKR1C3, AKR1D1, ALDH16A1, ALDH3B2, ALG13,
ALG1L2, ALG8, ALK, ALKAL2, ALMS1, ALPK2, ALS2, AMFR, AMOTL1, AMPH, ANAPC4, ANGPT1, ANKH, ANKMY1, ANKRD13B, ANKRD16, ANKRD27, ANKRD30A, ANKRD30BL, ANKRD36, ANKRD44, ANKRD6, ANKS1B, ANO7, ANPEP,
ANTXR1, ANTXR2, ANXA3, ANXA6, AOC2, AOPEP, AOX1, AP3B1, APAF1, APBA3, APBB3, APC2, APEH, APLP1, APLP2, APOBEC3G, APOC1, APOH, APOL3, APOL5, APOLD1, APOO, APPL1, AQR, AR,
ARAF, ARAP2, AREL1, ARFGAP1, ARFGAP3, ARFGEF3, ARHGAP10, ARHGAP11B, ARHGAP17, ARHGDIB, ARHGEF25, ARHGEF26, ARHGEF35, ARHGEF9, ARID1B, ARID3A, ARID4B, ARL3, ARL4A, ARL5B, ARMC2, ARRB1, ARRDC5, ASAP3, ASB5,
ASB9, ASCC2, ASMT, ASPG, ASPM, ASTN2, ASXL2, ATAD2, ATAD2B, ATF6B, ATF7IP2, ATG10, ATG12, ATG2B, ATG4C, ATG9A, ATMIN, ATP10A, ATP10D, ATP11B, ATP13A2, ATP23, ATP2B4, ATP5F1C, ATP6V1A,
ATP6V1E1, ATP6V1H, ATP8B1, ATR, AURKA, AVL9, AVPR1B, B3GLCT, B4GALNT2, BACH2, BAIAP3, BCL2L11, BCL7A, BCLAF1, BCO1, BDNF, BDP1, BEST3, BEX1, BHLHE41, BICRA, BLTP3A, BMAL2, BMF, BMP2,
BOC, BORA, BPIFB1, BPIFC, BRAP, BRCC3, BRD1, BRD2, BRD7, BRICD5, BRWD3, BSG, BST1, BTAF1, BTBD8, BTF3L4, BTN3A1, BTN3A2, BUD13, BZW1, C10orf126, C10orf143, C10orf90, C18orf54, C19orf18,
C19orf53, C1orf146, C1QTNF9, C2CD3, C2CD4D-AS1, C3orf52, C6orf132, C8A, CA13, CA14, CAB39L, CACNA1D, CACNA2D3, CACNG1, CADPS2, CALCOCO1, CALD1, CAMKK2, CAND2, CANX, CAP1, CAPG, CAPN11, CAPN12, CAPN15,
CAPN7, CAPZA1, CARD10, CARD9, CARMIL3, CARS1, CASP2, CAST, CATSPERE, CATSPERT, CBFA2T3, CBFB, CBLB, CBLL1, CBR3-AS1, CBX8, CCAR1, CCDC117, CCDC136, CCDC14, CCDC15, CCDC152, CCDC175, CCDC18, CCDC33,
CCDC50, CCDC57, CCDC6, CCDC68, CCDC7, CCDC77, CCDC88C, CCDC91, CCND2, CCNL1, CCNL2, CCP110, CCT2, CCZ1B, CD163L1, CD1E, CD200R1, CD226, CD2AP, CD38, CD44, CD83, CD99, CDC27, CDC42,
CDC42BPA, CDC42BPB, CDC5L, CDH16, CDH19, CDH26, CDHR2, CDK1, CDK10, CDK13, CDK14, CDK5RAP3, CDR2L, CDRT15, CDS2, CDYL, CELA1, CELSR1, CENPE, CENPF, CENPH, CENPO, CENPV, CEP104, CEP112,
CEP15, CEP170B, CEP192, CEP250, CEP290, CEP55, CERK, CES1, CES5A, CFAP206, CFAP263, CFAP61, CFAP68, CFAP69, CFI, CHCT1, CHD4, CHD5, CHD6, CHD7, CHMP7, CHN2, CHRD, CHST1, CHST5,
CHSY1, CHTF18, CHTOP, CIAPIN1, CIMAP1B, CIMAP1D, CIMAP2, CIMAP3, CIP2A, CIRSR, CLCN4, CLDN16, CLEC16A, CLEC18A, CLEC18C, CLEC4C, CLEC6A, CLIP4, CLK2, CLNK, CLUH, CMAS, CMIP, CNDP2, CNN1,
CNN3, CNOT3, CNOT4, CNOT6, CNOT7, CNST, CNTN3, CNTN4, CNTRL, COBLL1, COG3, COG4, COG6, COG8, COL11A1, COL11A2, COL13A1, COL15A1, COL22A1, COL25A1, COL27A1, COL4A1, COL4A4, COL5A1, COL5A2,
COL5A3, COL7A1, COLEC11, COLEC12, COMMD10, COPB1, COPE, COPS4, COQ3, CPED1, CPNE1, CPNE5, CPNE7, CPS1, CPXM2, CPZ, CR1, CRCP, CREB3L2, CREBRF, CRELD2, CRHBP, CRIM1, CRISPLD1, CRISPLD2,
CRNKL1, CRPPA, CRY2, CSE1L, CSGALNACT2, CSMD1, CSMD3, CSPP1, CSRNP1, CSRP1, CTBP2, CTDP1, CTNNA1, CTNNB1, CTPS2, CTR9, CTSC, CTSF, CTSG, CTTNBP2NL, CTU2, CUEDC1, CUL3, CUL9, CUX1,
CUX2, CX3CL1, CYB5R2, CYB5R3, CYBB, CYP20A1, CYP21A2, CYP26C1, CYP4F12, CYP4F2, DAB2, DAG1, DAPP1, DARS1, DCAF1, DCLK2, DCTN2, DCUN1D4, DCXR, DDC, DDX11, DDX18, DDX24, DDX3Y, DDX5,
DDX55, DDX6, DENND2B, DENND4A, DET1, DGKE, DGKH, DGKK, DHRS13, DHTKD1, DHX16, DHX9, DIMT1, DIP2A, DLD, DLG2, DLG5, DLGAP2, DLL1, DMBX1, DMC1, DMD, DMPK, DMRT3, DMXL1,
DNA2, DNAAF10, DNAAF11, DNAAF5, DNAAF9, DNAH1, DNAH11, DNAH12, DNAH3, DNAH7, DNAH8, DNAH9, DNAI4, DNAJC1, DNAJC11, DNHD1, DNM1, DNM3, DNMT3A, DOCK1, DOCK11, DOCK7, DOCK9, DOK4, DOK6,
DOP1A, DPH5, DPP10, DPY19L4, DPYSL2, DRAM1, DROSHA, DSC2, DSCAML1, DSTYK, DTNA, DTNBP1, DUOX1, DUSP16, DUSP3, DYNC1LI1, DYNC2H1, DYNLT3, DYNLT4, DYNLT5, DYRK1A, DYRK4, DYSF, E2F7, EAF1,
EBNA1BP2, EBP, ECHS1, ECPAS, EDNRA, EEF1B2, EEIG2, EEPD1, EFCAB13, EFCAB5, EFCAB6, EFCC1, EFNB1, EGFLAM, EGR4, EHD1, EHD2, EHD3, EHHADH, EHMT2, EIF3A, EIF3B, EIF3D, EIF3E, EIF4A2,
EIF4B, EIF4E3, EIF5A, EIF5B, ELF2, ELL2, ELMO1, EMC2, EMCN, EMG1, EMILIN2, EML4, EML5, EML6, ENDOV, ENGASE, ENOSF1, ENPEP, ENTPD2, ENY2, EP400, EPAS1, EPC1, EPCIP-AS1, EPHA10,
EPHB3, EPHB4, EPHX4, EPN2, EPS8L2, ERCC2, ERCC6, ERI1, ERN2, ERO1A, ERO1B, ESF1, ESRRB, ESYT2, ETFA, EVA1C, EVC2, EXOC1, EXOC5, EXOG, EXOSC9, F13A1, F8, FAAH2, FADS3,
FAIM2, FAM110B, FAM117A, FAM120B, FAM135A, FAM149A, FAM162A, FAM169A, FAM182B, FAM20C, FAM227B, FAM3C, FAM76A, FAM76B, FAM90A1, FAM91A1, FAM99A, FANCA, FANCD2, FANCL, FARSB, FAS, FASTKD1, FASTKD4, FBLIM1,
FBLN1, FBLN7, FBN1, FBN2, FBRSL1, FBXL16, FBXL18, FBXL6, FBXL7, FBXO32, FBXO33, FBXO7, FBXO8, FBXW10, FBXW4, FCGBP, FCGR2C, FCHO2, FCRL2, FDFT1, FER, FERRY3, FEZ2, FGD5, FGF19,
FHAD1, FHIP1B, FHIP2B, FHIT, FHOD3, FIGLA, FIP1L1, FITM2, FKBP15, FLACC1, FLJ36000, FLT3, FLYWCH2, FMNL2, FMNL3, FN1, FN3KRP, FOXK2, FRAS1, FREM2, FRG1, FRMD3, FRMD6, FRRS1, FRZB,
FSIP1, FTCD, FTO, FUBP1, FUZ, FXR1, FXYD1, FXYD3, GABBR1, GABPA, GABRE, GABRG1, GADD45A, GADD45G, GAL, GALNT11, GALNT14, GALNT15, GALNT16, GALNT2, GALNT3, GARIN5B, GARRE1, GAS2, GAS2L1,
GASK1A, GBE1, GBP1, GBP4, GC, GDA, GDI1, GDPD4, GEN1, GET4, GGA3, GGT5, GIGYF1, GIPR, GKAP1, GLB1, GLB1L3, GLDC, GLG1, GLI3, GMCL1, GMNN, GMPR, GMPS, GNA15,
GNB1, GNG7, GNRHR, GOLGA3, GOLGA4, GORASP1, GOT2, GP6, GPAT2, GPAT3, GPATCH1, GPBP1, GPHN, GPN2, GPR142, GPR155, GPR161, GPRIN3, GPS2, GRAMD2A, GRB10, GRB7, GREB1, GREP1, GRIA1,
GRID1, GRID2, GRID2IP, GRIN2B, GRIPAP1, GRTP1, GSAP, GSE1, GSG1, GSTA1, GSTM5, GTF2A1, GTF2I, GTF2IRD1, GTF3C1, GTF3C3, GZMB, HACD2, HACE1, HACL1, HAL, HAPLN4, HAS1, HAUS6, HAUS7,
HAVCR1, HCLS1, HCN1, HCN2, HDAC4, HDHD2, HEATR1, HECW1, HELZ, HELZ2, HENMT1, HERC2, HERC5, HERPUD2, HHIPL1, HIF3A, HIP1R, HIPK2, HIPK3, HKDC1, HLA-A, HLA-B, HLA-C, HLA-DMB, HLA-DPB1,
HLA-DQA1, HLA-DQB1, HLA-DRB1, HLA-DRB5, HMGA1, HMGB2, HMGCS1, HNF1A, HNRNPDL, HOOK1, HOPX, HP1BP3, HPS1, HPS5, HRG, HS1BP3, HSD17B4, HSF1, HSPA4, HSPA4L, HSPA8, HSPA9, HSPH1, HTATIP2, HYKK,
HYLS1, HYOU1, IDS, IFFO2, IFI27L1, IFI44L, IFI6, IFNLR1, IFT140, IFT52, IGFBP3, IGFN1, IGHMBP2, IL12RB2, IL1RAP, IL1RN, IL36R, IL3RA, IL40, IMMT, IMPA1, IMPDH2, INCENP, INTS1, INTS3,
IPO4, IPO7, IQCB1, IQGAP1, IQGAP2, IQGAP3, IRAK2, IRF3, ISOC1, ISOC2, ISYNA1, ITGA3, ITGAE, ITGAL, ITGAM, ITGAV, ITGAX, ITGB1, ITGB3, ITGB6, ITIH1, ITPR3, IZUMO4, JAML, JRK,
KALRN, KAT14, KATNAL2, KAZN, KBTBD8, KCNMA1, KCNQ4, KCNT2, KDM1A, KDM3A, KDM4B, KHK, KIAA0586, KIF13A, KIF1B, KIF21A, KIF26B, KIF2C, KIF5B, KIFAP3, KLF12, KLF5, KLHL12, KLHL20, KLHL28,
KLHL3, KMT5A, KNL1, KPNA2, KPNA3, KPNA5, KPNB1, KRIT1, KRT3, KRT39, KRT8, KTN1, KYNU, L3MBTL3, LAMA3, LAMB1, LAMB4, LAMP3, LARS1, LARS2, LAYN, LCE1E, LDHA, LDLRAD1, LEMD3,
LENG8, LGMN, LHFPL2, LIFR, LILRB3, LILRB4, LIME1, LIMS1, LINC00479, LINC00908, LINC02716, LIPI, LMAN1, LMBR1, LMNB1, LMO7, LMTK1, LPA, LPP, LRCH1, LRFN3, LRIG1, LRP1, LRP12, LRP1B,
LRP2, LRP6, LRPPRC, LRRC20, LRRC41, LRRC47, LRRFIP2, LRRK2, LSG1, LSM12, LSM6, LTBP1, LTBP4, LTF, LUM, LUZP2, LY9, LYSMD4, LYZL2, LZIC, MACF1, MAD2L2, MAF, MAGI1, MAGI2,
MAGI3, MAML2, MAN1A2, MAN2B2, MAP1B, MAP2K1, MAP2K3, MAP2K7, MAP3K14, MAP3K7, MAP4K5, MAPK1, MAPK11, MAPRE2, MARCHF1, MARCHF6, MARCHF7, MARK1, MARK3, MARS1, MAST2, MAST3, MAVS, MBD2, MCCC1,
MCCD1, MCM4, MCM9, MCU, ME1, MED23, MED30, MED31, MEF2D, MEGF6, MEOX1, MEP1A, MEST, METRN, METTL1, METTL9, MEX3C, MFAP3, MFSD1, MGME1, MIA2, MICA, MICAL2, MICALL2, MICB,
MIDEAS, MIGA1, MIMS1, MINK1, MIOX, MKNK2, MLIP, MLLT6, MLPH, MLXIPL, MMP1, MMP14, MMRN2, MNAT1, MOCOS, MOCS2, MOGAT3, MORC3, MORF4L1, MOV10, MPDZ, MPHOSPH6, MPI, MPPED2, MRGBP,
MROH8, MRPL1, MRPL17, MRPL22, MRPL27, MRPL42, MRPL48, MRPS15, MRPS21, MRTFB, MSH2, MSH4, MSI2, MSMO1, MT1M, MTA2, MTCL2, MTERF1, MTFMT, MTHFD1L, MTMR1, MTMR10, MTMR6, MTR, MTREX,
MTRR, MTSS2, MTX3, MUC12, MUCL1, MX1, MXI1, MYBPC1, MYCBP2, MYH15, MYH3, MYLK4, MYO10, MYO15B, MYO1E, MYO5C, MYO7B, MYO9A, MYOCD, MYOF, MYOM2, NAA16, NAA25, NAB2, NADSYN1,
NAE1, NALCN, NAMPT, NAP1L1, NAP1L4, NAPG, NARS1, NAV2, NBEAL1, NBPF1, NBPF3, NBR1, NCAPD2, NCAPD3, NCAPG, NCKAP1, NCKAP1L, NCKAP5L, NCMAP, NCOA1, NCOA5, NCOA6, NCOA7, NDC1, NDRG3,
NDUFA1, NDUFA9, NDUFAF7, NDUFB7, NDUFS1, NDUFV2, NECTIN2, NEDD1, NEIL2, NEIL3, NEK3, NELL1, NELL2, NES, NEU3, NEURL4, NFASC, NFIB, NFS1, NFX1, NFXL1, NGLY1, NGRN, NHEJ1, NHSL3,
NID1, NINL, NKD2, NKX2-2, NLE1, NLN, NLRC3, NLRC4, NLRC5, NLRP11, NLRP12, NLRP6, NLRP8, NLRX1, NOL11, NOL4, NOLC1, NOM1, NOP53, NOP58, NOS1, NOTCH4, NOXA1, NPEPPS, NPM1,
NPSR1-AS1, NR1I3, NR5A2, NRCAM, NRDC, NRP1, NSA2, NSMAF, NSRP1, NSUN4, NT5DC2, NT5DC3, NTPCR, NTRK1, NUBP2, NUF2, NUFIP1, NUGGC, NUP153, NUP54, NUP58, NVL, NYNRIN, OASL, OAT,
OBSCN, OCIAD2, ODAD1, OGA, OGDH, OGDHL, OGFOD3, OLFML2B, ONECUT2, OPA3, OPTN, ORAI1, ORC1, ORC5, OSMR, OSTM1, OTOA, OTULIN, OXR1, PABPC1, PABPC4, PACS2, PADI3, PAH, PALD1,
PAM, PAN3, PANK2, PANX1, PAOX, PAPPA2, PAQR5, PARP12, PARP4, PARP8, PARVA, PASK, PATL1, PAXIP1, PBX2, PCDH15, PCED1A, PCF11, PCMT1, PCNX2, PCNX3, PCOLCE2, PCP4, PCSK4, PCYOX1,
PDCD11, PDCD4, PDE1A, PDE4DIP, PDE6C, PDE8B, PDGFD, PDHX, PDIA4, PDIA5, PDPR, PDSS1, PDXK, PDZD7, PER3, PEX13, PFAS, PFKFB2, PGAM1, PGBD1, PGR, PHACTR3, PHAF1, PHF2, PHF20,
PHLDB2, PHLDB3, PHLPP2, PHRF1, PI4K2A, PIGR, PIK3C2A, PIK3C2G, PIKFYVE, PIP5K1B, PIP5K1C, PIP5KL1, PISD, PKD1L3, PKN1, PKN2, PLA2G12A, PLA2G4F, PLA2G6, PLAA, PLAG1, PLBD2, PLCG1, PLCG2, PLCL1,
PLCZ1, PLD1, PLD5, PLEKHA6, PLEKHA7, PLEKHG2, PLEKHG4B, PLEKHM2, PLEKHN1, PLG, PLIN1, PLIN5, PLK2, PLK3, PLK5, PLOD2, PLOD3, PLSCR4, PLVAP, PLXNA2, PLXNB1, PLXNC1, PNN, PNPT1, POFUT2,
POLDIP3, POLG, POLQ, POLR1B, POLR1D, POLR2A, POLR2B, POLR2D, POLR2K, POLR3B, POLR3D, POM121, POMT2, POU5F1, POU6F2, PPA1, PPARGC1A, PPARGC1B, PPFIA2, PPFIBP1, PPFIBP2, PPHLN1, PPID, PPIL6, PPIP5K1,
PPP1R10, PPP1R1C, PPP1R21, PPP1R3B, PPP2R1A, PPP2R5E, PPP3CC, PPP3R1, PPP4R2, PPP4R3B, PRAMEF17, PRDX1, PRELID2, PRELP, PRKCQ, PRKCSH, PRKCZ, PRKG1, PRLR, PROS1, PROSER1, PRP4K, PRPF6, PRPSAP1, PRR3,
PRRC2A, PRTG, PSAP, PSD3, PSG4, PSG9, PSIP1, PSMB6, PSMD2, PSMD6, PSMD9, PSME3, PSME4, PSMF1, PSPH, PSRC1, PSTPIP2, PTAR1, PTCH2, PTDSS2, PTGER3, PTGFRN, PTGR2, PTH2R, PTK2,
PTK2B, PTPN11, PTPN12, PTPN4, PTPN9, PTPRB, PTPRD, PTPRF, PTPRN2, PUDP, PURG, PUS10, PWP1, PWP2, PWWP3A, PXDC1, PYGO1, QDPR, QRICH2, R3HCC1L, RAB11FIP3, RAB11FIP4, RAB18, RAB1A, RAB22A,
RAB23, RAB3IL1, RAB40C, RABEP1, RABGAP1L, RABL6, RAD17, RAD18, RADX, RAI14, RALGAPA1, RANBP10, RANBP17, RANBP3, RAP1A, RAPGEF1, RAPGEF3, RASA2, RASA3, RASAL2, RASEF, RASL11A, RASSF4, RAVER1, RBBP8,
RBFA, RBFOX3, RBM17, RBM28, RBM33, RBPMS, RCAN1, RCL1, RCOR3, RECQL, RECQL5, RELCH, RELT, RFC4, RFPL4A, RGS10, RGS22, RGS3, RGS4, RGS7, RHBDD3, RHBG, RHOT2, RHPN2, RIC8A,
RIIAD1, RIMOC1, RIN3, RIOX2, RIPOR1, RMI1, RMND1, RNF123, RNF17, RNF19A, RNF20, RNF44, RNF7, RNH1, ROBO3, ROCK1, RPA1, RPAP1, RPL13, RPL3, RPS21, RPS3A, RPS6KA2, RPS6KA4, RPS9,
RPTOR, RPUSD3, RREB1, RRM2B, RSPO4, RSU1, RTKN, RTL9, RTN1, RTN4IP1, RTTN, RUNX2, RYR3, SAAL1, SAFB2, SALL4, SANBR, SAR1B, SASH1, SATB2, SAXO5, SAXO6, SBNO1, SCAMP5, SCAPER,
SCARB2, SCCPDH, SCGB2A1, SCGN, SCMH1, SCML4, SCN10A, SCNN1B, SCUBE2, SDC4, SDCBP, SDF4, SDHA, SDK2, SEC22A, SEC22C, SEC23A, SEC24B, SEC24C, SEC63, SEL1L3, SELENOO, SEMA4D, SEMA6A, SEMA6D,
SENP2, SENP7, SEPSECS, SEPTIN7, SERBP1, SERGEF, SERPINA12, SERTAD3, SESN3, SETD7, SETD9, SFRP5, SFTPD, SFXN5, SGK2, SGPL1, SGSM1, SGSM2, SH2B1, SH3D19, SH3GL2, SH3PXD2B, SHCBP1, SHE, SHKBP1,
SHLD2, SHOX2, SHROOM2, SHROOM3, SIKE1, SIMC1, SIRPB2, SIRT5, SKIC3, SLC11A2, SLC12A6, SLC12A7, SLC12A9, SLC15A1, SLC16A14, SLC16A7, SLC17A3, SLC17A9, SLC18B1, SLC22A10, SLC24A4, SLC25A19, SLC25A44, SLC26A9, SLC30A7,
SLC36A1, SLC37A1, SLC37A2, SLC37A3, SLC38A2, SLC38A7, SLC3A1, SLC44A2, SLC46A3, SLC47A1, SLC6A13, SLC7A9, SLC8A1, SLC9A1, SLC9C1, SLC9D1, SLCO2A1, SLCO2B1, SLCO4C1, SLCO5A1, SLMAP, SMAD1, SMARCC1, SMARCD1, SMC3,
SMC5, SMCHD1, SMCO4, SMG5, SMOC1, SMOC2, SNCA, SNRNP200, SNTB2, SNUPN, SNX1, SNX17, SNX19, SNX29, SNX3, SNX8, SOAT1, SORBS1, SORBS3, SORT1, SOX5, SP100, SPAG5, SPATA18, SPATC1L,
SPDYE5, SPEF2, SPG7, SPHK2, SPINK5, SPIRE2, SPON1, SPPL3, SPSB2, SPTAN1, SPTBN1, SPTBN5, SQOR, SREBF1, SRF, SRGAP3, SRL, SRP68, SRP72, SRRD, SRRM2, SRSF3, SSH2, SSR3, SSTR1,
SSX1, ST7L, STAB1, STAB2, STAC, STAP1, STAP2, STARD5, STAT4, STK11IP, STK24, STK33, STOML1, STPG2, STRADB, STRN, STXBP1, STXBP2, STXBP5, STXBP5L, STYK1, SUGP2, SULF2, SULT1A2, SULT2A1,
SUPT5H, SUSD2, SUZ12, SVEP1, SWT1, SYCP2, SYDE2, SYNCRIP, SYNE3, SYNM, SYT10, SYT16, SYTL2, SYTL3, SYTL4, TAB2, TACC2, TACC3, TADA1, TAF1, TAF4, TAF8, TANC1, TARBP1, TARS1,
TARS2, TASOR2, TATDN2, TBC1D15, TBC1D17, TBCD, TBCE, TBL1X, TBL1Y, TBL3, TBX5, TCEA2, TCF4, TCF7L2, TCP11L2, TDG, TDRD3, TDRD5, TDRD9, TECPR2, TENM1, TENM3, TEPSIN, TERB1, TESMIN,
TESPA1, TEX2, TEX9, TF, TFAP2B, TFAP2C, TFB1M, TFEB, TFR2, TGFBR3, TGM2, THADA, THSD1, THSD7A, THUMPD3, TIAL1, TIAM1, TIMD4, TIMM10B, TINAG, TLE1, TLE3, TLK1, TLN1, TLN2,
TM6SF2, TM9SF2, TM9SF3, TMC7, TMC8, TMCO4, TMEM106C, TMEM132C, TMEM135, TMEM150C, TMEM161B, TMEM175, TMEM184A, TMEM184C, TMEM192, TMEM209, TMEM38B, TMEM59, TMEM63C, TMEM9B, TMPO, TMPRSS12, TMPRSS3, TMTC1, TNFRSF25,
TNFRSF8, TNKS, TNKS2, TNN, TNNC2, TNPO1, TNS1, TNS2, TOB1, TOGARAM2, TOMM40L, TOP1MT, TOP3B, TOPAZ1, TOPBP1, TP53BP1, TP53TG1, TPCN1, TPD52L2, TPM3, TPSG1, TPT1-AS1, TPTE, TPTE2, TPX2,
TRAFD1, TRAK1, TRAM2, TRANK1, TRAPPC6B, TRDMT1, TRHDE, TRIB1, TRIM10, TRIM17, TRIM23, TRIM33, TRIM49C, TRIP12, TRIT1, TRPC4, TRPM7, TRPM8, TSLP, TSPAN14, TSPAN31, TSPAN8, TSPOAP1, TSR1, TSTD2,
TTC27, TTC29, TTC3, TTC38, TTC39B, TTK, TTLL10, TTLL2, TTYH2, TUBD1, TUBE1, TUFT1, TULP4, TUT7, TVP23A, TWNK, TXNRD1, TXNRD2, TYK2, U2SURP, UACA, UBAP1, UBAP2, UBE2I, UBE3C,
UBR2, UBR3, UBR5, UBR7, UBXN10, UBXN11, UBXN8, UFL1, UGDH, UGGT1, UGGT2, UGP2, UGT2B15, UGT2B28, UGT2B4, UHMK1, ULK1, ULK4, UMODL1, UNC13D, UNC45A, UNC50, UNC79, UNC93A, UPF3A,
URB1, USH1G, USO1, USP14, USP22, USP31, USP33, USP34, USP37, USP38, USP40, USP50, USP6NL, USP9Y, UTP11, UTRN, VAMP2, VAMP3, VAT1L, VAV3, VCL, VCP, VEZT, VIL1, VPS11,
VPS13D, VPS33A, VPS39, VPS53, VPS8, VSIG2, VWA3B, VWA7, WASF1, WBP11, WDR13, WDR27, WDR3, WDR33, WDR35, WDR37, WDR4, WDR48, WDR49, WDR75, WDR81, WDR88, WDR91, WFDC1, WFIKKN1,
WWC1, WWC2, WWTR1, XAGE3, XCL2, XG, XPNPEP1, XPO7, XRN1, XRRA1, XYLB, YAE1, YBX2, YBX3, YEATS2, YIF1A, YIF1B, YPEL2, YTHDC2, YWHAH, ZBTB11, ZBTB34, ZC3H4, ZC3H7A, ZC3HAV1,
ZCCHC10, ZCCHC24, ZCCHC8, ZDHHC9, ZFC3H1, ZFP3, ZFP57, ZGRF1, ZKSCAN2, ZKSCAN5, ZMAT3, ZNF106, ZNF135, ZNF143, ZNF175, ZNF254, ZNF256, ZNF276, ZNF280D, ZNF326, ZNF335, ZNF366, ZNF384, ZNF436, ZNF480,
ZNF486, ZNF512, ZNF512B, ZNF514, ZNF521, ZNF560, ZNF608, ZNF609, ZNF611, ZNF626, ZNF658, ZNF662, ZNF683, ZNF7, ZNF709, ZNF711, ZNF726, ZNF729, ZNF737, ZNF793, ZNF805, ZNF862, ZNF880, ZNG1A, ZNHIT6,
ZP3, ZSCAN5A, ZUP1, ZWINT, ZYG11A, ZZEF1, ZZZ3

Shown not to apply (1):
- EZH2 : no association, IAGP PMID:24179546

Further genes annotated to more specific terms (18):
- BECN1 (beclin 1)
- FOXP3 (forkhead box P3)
- FUT1 (fucosyltransferase 1 (H blood group))
- FUT2 (fucosyltransferase 2 (H blood group))
- GATA6 (GATA binding protein 6)
- HSP90AA1 (heat shock protein 90 alpha family class A member 1)
- HSP90AB1 (heat shock protein 90 alpha family class B member 1)
- KDM5C (lysine demethylase 5C)
- LCN2 (lipocalin 2)
- MIR152 (microRNA 152)
- MIR200B (microRNA 200b)
- MIR221 (microRNA 221)
- RAC1 (Rac family small GTPase 1)
- RUNX1 (RUNX family transcription factor 1)
- S100B (S100 calcium binding protein B)
- TEP1 (telomerase associated protein 1)
- TERC (telomerase RNA component)
- XPO1 (exportin 1)

Disease: cholangiocarcinoma
A bile duct adenocarcinoma that has material basis in bile duct epithelial cells.
Identifier: DOID:4947
Synonyms: adult primary cholangiocarcinoma; adult primary cholangiocellular carcinoma; cholangiocarcinomas; Cholangiocellular Carcinoma; cholangiocellular carcinomas; cholangiosarcoma
Parent terms: is a bile duct adenocarcinoma
Child terms with annotated genes: extrahepatic bile duct carcinoma (5); intrahepatic cholangiocarcinoma (33)
